motor neuron axon guidance
Danio rerio, FishEnrichr library Phenotype GeneRIF Predicted zscore

Set type: genes predicted for the term from their co-expression with genes already linked to it

Genes (37):
- adgra2 (adhesion G protein-coupled receptor A2)
- aqp1a.1 (aquaporin 1 (Colton blood group) a, tandem duplicate 1)
- boc (BOC cell adhesion associated, oncogene regulated)
- cdh5 (cadherin 5)
- cxcl12b (C-X-C motif chemokine ligand 12b)
- dll4 (delta like canonical Notch ligand 4)
- dlx1a (distal-less homeobox 1a)
- dlx2a (distal-less homeobox 2a)
- ednraa (endothelin receptor type Aa)
- egfl7 (EGF like domain multiple 7)
- etsrp (ETS1-related protein)
- fbn3 (fibrillin 3)
- fgfr2 (fibroblast growth factor receptor 2)
- foxc1a (forkhead box C1a)
- foxc1b (forkhead box C1b)
- hapln1a (hyaluronan and proteoglycan link protein 1a)
- hey1 (hes related family bHLH transcription factor with YRPW motif 1)
- jdp2b (Jun dimerization protein 2b)
- kdrl (kinase insert domain receptor like)
- ldb2a (LIM domain binding 2a)
- lrp5 (low density lipoprotein receptor-related protein 5)
- mdka (midkine a)
- meis1b (Meis homeobox 1 b)
- pdgfrb (platelet-derived growth factor receptor, beta polypeptide)
- ptmab (prothymosin alpha b)
- robo1 (roundabout, axon guidance receptor, homolog 1 (Drosophila))
- sele (selectin E)
- sfrp2 (secreted frizzled-related protein 2)
- slit3 (slit homolog 3 (Drosophila))
- sox18 (SRY-box transcription factor 18)
- stab2 (stabilin 2)
- tcf7l2 (transcription factor 7 like 2)
- tgfb1a (transforming growth factor, beta 1a)
- tie1 (tyrosine kinase with immunoglobulin-like and EGF-like domains 1)
- tjp1a (tight junction protein 1a)
- tmem88a (transmembrane protein 88 a)
- yap1 (Yes1 associated transcriptional regulator)
